nuclear polyadenylation-dependent snoRNA catabolic process
Aspergillus nidulans FGSC A4, Gene Ontology annotations

The chemical reactions and pathways occurring in the nucleus and resulting in the breakdown of a small nucleolar RNA (snoRNA) molecule, initiated by the enzymatic addition of a sequence of adenylyl residues (polyadenylation) at the 3' end the target snoRNA.

Identifier: GO:0071036
Parent terms: is a sno(s)RNA catabolic process; is a nuclear RNA surveillance
Aspect: biological process
Evidence codes: IBA biological aspect of ancestor

Genes annotated directly (2):
- ANIA_01944 (zinc knuckle domain protein): involved in, IBA
- ANIA_05001 (uncharacterized protein): involved in, IBA
